Organism: Drosophila melanogaster
Source: FlyEnrichr library GO Biological Process GeneRIF Predicted zscore
Set type: genes predicted for the term from their co-expression with genes already linked to it

Genes (51):
18w, Actbeta, alphaSnap, Aplip1, bab1, Cad96Ca, CaMKII, CASK, cmpy, Dad, dally, elB, emc, esn, Fas3, fng, Hs3st-A, Lar, Lis-1, lz, miple1, Nep3, Nlg2, Nlg3, Nrx-IV,
nSyb, Octalpha2R, PIP4K, Pur-alpha, Rab3, Rab4, RabX4, rols, Scgbeta, Schip1, Sdc, Sema2b, Shal, shf, shi, Snap25, Syt4, tau, TBPH, Ten-a, tow, toy, vari, wit, wnd,
Zyx

Gene list: vesicle transport along microtubule (GO:0047496)
